Organism: Homo sapiens
Source: Human Phenotype Ontology gene annotations

Genes with this phenotype in their diseases (1):
- HIBCH: 3-hydroxyisobutyryl-CoA hydrolase deficiency (OMIM:250620)

Phenotype: Reduced circulating 3-hydroxyisobutyryl-CoA hydrolase activity
The activity of 3-hydroxyisobutyryl-CoA hydrolase in the blood corculation is below the lower limit of normal.
Identifier: HP:6000215
Synonyms: 3-hydroxyisobutyryl-CoA hydrolase deficiency
Parent terms: is a Abnormal circulating enzyme concentration or activity
